hyperprolinemia type 1
Rattus norvegicus, Rat Genome Database disease ontology annotations

A hyperprolinemia that has material basis in homozygous or compound heterozygous mutation in the proline dehydrogenase gene on chromosome 22q11.

Identifier: DOID:0080542
Synonyms: HPI; Hyperprolinemia Type I; HYRPRO1; proline dehydrogenase deficiency; proline hydrogenase deficiency; proline oxidase deficiency
Parent terms: is a autosomal recessive disease; is a hyperprolinemia
Evidence codes: ISO sequence orthology

Genes annotated directly (1):
- Prodh1 (proline dehydrogenase 1): ISO from ClinVar PMID:12217952 | susceptibility, ISO from OMIM
